Organism: Homo sapiens
Source: Enrichr library Rare Diseases AutoRIF ARCHS4 Predictions
Set type: genes associated with a disease
Resource: https://amp.pharm.mssm.edu/geneshot/

Genes (200):
SENP3 SMG5 DOT1L PRKDC GPR107 DDX17 LRP1 DHX37 ATRN UBP1 ACTN4 ABCC1 MYH9 CHERP MPRIP NPLOC4 BAG6 RAPGEF1 SKI CCAR2 HUWE1 INF2 MYO1E UPF1 HNRNPUL1
PLXNA1 NACC1 NOTCH2 TRIO U2AF2 ATXN7L3 LAMP1 SLC7A1 SBNO2 FAM120A NDST1 ACIN1 SUPT6H SCAF1 PTK7 HIRA CNOT3 PRRC2A SLC39A7 CPSF1 SRRM2 RCC2 SNX33 URB1 CPSF7
INPPL1 MYO9B SCRIB UBR4 GAK PHRF1 LAMB2 MCM3AP CNOT1 TMEM259 MAPKAPK2 FUS PIP5K1A CNOT12 DDB1 HNRNPU AP3D1 NCOR2 PCNX3 HMGXB3 LONP1 TAF15 ASXL1 KDM5C SH3PXD2B
SNRNP200 DLST MOGS SEPTIN9 MACF1 ARHGEF11 LARP1 GTF3C1 KHSRP EIF3B DVL3 NUCB1 SF1 TRIP12 RP11-958N24.1 ABL1 CALR ANAPC2 KDM3B LMNB2 RRBP1 TRRAP NOP9 STRN4 POM121
INCENP SYMPK GCN1 POLR2A ERF TPCN1 INTS1 CHD4 PLCB3 NUMA1 TLN1 GANAB FLII DNM2 ATXN2L PRR12 HDLBP PKD1P1 SREBF2 AKT1 MLEC CAPN15 ZDHHC5 SEC16A CLCN7
FAM168B KMT2B PRRC2B TTYH3 TNRC18 RAB35 ATN1 PLXNB2 HTT EEF2 TCF20 ILF3 TRAPPC10 ARHGAP35 CIC GBF1 LMNB1 FLNA HNRNPL TRAF7 TMEM63B TRIP10 ANKRD52 CLUH UBTF
SBF1 MGAT4B DIDO1 BLTP2 ZSWIM8 SDF4 SETD1A PRPF8 PIEZO1 GATAD2A TRIM28 TBC1D9B PLEKHM2 CYFIP1 PTPN23 SRCAP RPTOR RAI1 EP400 ARFGAP1 NUP153 PTBP1 MINK1 CTNND1 WNK1
CARM1 SLC12A4 RP11-1212A22.1 DYNC1H1 ZC3H7B EIF4G1 MTOR MYBBP1A FBXL19 HERC2 RAD23B SPTBN1 PPP6R1 REXO1 HCFC1 NUP205 PRKCSH SEC61A1 NFE2L1 SMARCD1 CMTR1 TAOK2 TJP2 SLC4A2 CDC42BPB

Gene list: Van Benthem-Driessen-Hanveld syndrome
